MDA-MB-468
Homo sapiens, Harmonizome dataset Sanger Dependency Map Cancer Cell Line Proteomics

cell line derived from Breast Carcinoma Metastasis (Cell Model Passports, SIDM00628)

Link: https://cellmodelpassports.sanger.ac.uk/passports/SIDM00628
Set type: cell line
Association: gene-cell line associations by differential expression of genes across cell lines
Measurement: protein expression by mass spectrometry

Higher abundance (97):
NAPG, CLCC1, GNB2, ACOT13, AFG3L2, LANCL2, CD14, TACC3, PRKCSH, RAVER1, MECP2, TEX2, ATP1A1, RDH10, BCAP31, HOMER3, REEP5, CYP27A1, ARGLU1, ACOX1, VAPA, GPR45, GCDH, SRRM1, DHRS1,
TPD52L1, GCSH, CD40, TECR, ATP6V1C1, UBL5, ACAD8, HNRNPAB, ZNF185, EGFR, ACYP2, BCKDHA, HINT2, TMEM200A, FAM3A, FDX1, PSPH, DDX41, RCN1, DPYD, RTN3, CLINT1, GCAT, GTPBP8, SLC12A2,
FKBP2, DNMT1, COQ9, PDSS2, TECPR2, UPF3B, KHDRBS1, ILF3, SORT1, HNRNPUL2, KATNAL2, VCP, UBAC2, ZBTB18, COL12A1, PPT1, CNOT12, CYP4X1, PDHB, CMYA5, CAT, SUMF2, PREB, CMC2, AKAP8,
GPT2, UPF1, MACROD1, PIGO, SCP2, NSDHL, PDHX, FMR1, BCKDHB, MYO6, DNASE2, BRINP1, S100A8, SSR1, KCTD20, VAMP7, ALDH5A1, CLPTM1, ALG13, SLC44A2, EIF2AK3, AP1B1

Lower abundance (98):
ACER2 ACTR8 ANKRD30B ARAP1 ARHGAP26 ASB7 B3GALT6 BASP1 BCR C11orf16 C5orf24 CALCOCO2 CAMSAP1 CCDC12 CDC27 CDCA7L CDH17 CEBPZOS CHMP5 CLDN3 CNOT8 COL1A1 CPA4 CTCF CTHRC1
CWF19L1 DBH DPH5 DSCC1 EPHA2 EPS8 FBXL18 FER1L4 GALNS ICAM5 IKBIP IRS1 KCTD5 KNSTRN LAMA3 LAMC2 LDLR LLGL1 LOC101928860 LRRC27 LSM12 MLH1 MNAT1 MOB2 MRPL35
MTERF4 MTHFS NCF4 NEDD4L NFKBIB NFKBIE NRP2 NT5C2 ORC3 PANK4 PARVA PBDC1 PIK3AP1 PLSCR3 PMM2 POLE3 POLR3A POP1 PRMT1 PROCR RANBP10 RBFOX2 RCSD1 RNF126 RPL37A
RPS10P5 RTF1 RWDD4 SCUBE1 SLC39A10 SMG1 TAF5 TARBP2 TLE3 TMEM263 TP53I3 TP73 TRAF2 TRIM21 TUT1 UBE2D3 USP16 VAMP4 WDR81 XYLT1 ZC3H13 ZNF22 ZNF629
